Early Fibrosis 4 Misharin Et Al. 2017
Homo sapiens, Enrichr library MAGNET 2023

Set type: genes differentially expressed in disease samples or models against controls
Resource: https://magnet-winterlab.herokuapp.com/

Genes (1797):
FMO5 FLNB PTK2B XPO7 SLC25A44 ATP6V1B2 PDIA6 H2AX ROPN1L OAZ1 TIMM21 GADD45GIP1 RAB6B SLC8A1 TMEM214 ABRACL MCM4 TBC1D5 ANXA3 CYC1 KDELR2 ALDH16A1 FOXRED1 TARBP1 FYN
HCAR2 TTC27 CAND1 U2AF1L4 CDC42 SOCS5 LACTB2 FRYL RIOX2 MRFAP1 KCTD11 TMEM51 AREG ANXA5 NLRC4 MRPL19 NDUFAF5 HDAC2 DCUN1D1 NEIL1 MVB12A USP9X PQBP1 SEC23IP NRP1
POLE4 EXOC3 MRPL42 MRPL14 RANGAP1 ACTG1 UBA1 PSMA3 MED11 TRERF1 RING1 TLNRD1 HSPA4 FUNDC1 NUSAP1 RDM1 POLR2H POLR1E MRPL35 GLO1 BRSK1 PRRC2A KRCC1 RAB9A DDOST
MBTPS1 ABCD2 NFU1 VDAC3 ITGAL MYO1F FZR1 ELK1 CACNA1F EIF3C ARPC5 COX6C SRP14 SEC61A1 GGH TMEM126A NOP16 TRIM28 ACTG2 AMPD2 PTS DLGAP4 ERH USP21 XPO1
RETREG1 FAR1 METTL25B SNX3 CYTIP UHRF1 SNX15 ARHGAP1 VPS26C TCF19 GSTK1 ATG7 LYPLA2 FUBP1 NDUFB7 MRPL38 UBE3C MAP2K1 DCAF7 FANCB AURKAIP1 CLNS1A RTL6 SRBD1 TPPP
TNFRSF1B ELP1 UBA7 STAT5A PUM1 TTC9C CYB5D2 CAB39L CYB561D2 KRTCAP2 UBE2V2 WDR77 ELMO2 NUP160 HDGFL3 TLE5 KRR1 PCED1A SLC38A1 HIVEP3 SREBF2 SNX27 YWHAQ BRIP1 ALKBH7
PLA2G4A ACTA1 PSMB10 SRL PPP6R1 CIAO2B DHDDS CNOT6L COTL1 NIFK CDC42EP2 YIPF4 NFYA ANP32A GPSM3 IRF3 QPCT CLDND1 ERMP1 GRAP2 UFC1 SRSF10 CNP SLC25A35 CD44
KLK8 ASPH PAPOLA IMPA1 CCDC43 NT5DC3 GNAI3 TONSL ARHGAP9 IDI1 FRMD8 AMMECR1L LTN1 ABCB7 CDCA7 RYR1 TIPE1 CPSF1 TMEM106A VPS13C TM9SF2 GTPBP4 VPS52 RPRD1A FAF2
MAPRE1 YIPF5 RBBP4 HAS3 STOML2 AGK PDCL BTBD2 PGD TFEB ARFRP1 TIMM17B SLC35C1 NRXN3 FDPS UMAD1 PANK3 SNX14 E2F7 PDLIM1 CTSC ATG16L2 UQCC3 DNAJC24 GYG1
POLR3K TP53 NDUFA9 ENTPD6 TMBIM6 ALG12 EXD2 GPR108 NHEJ1 MTG2 MMUT HSPE1 HK3 DNPEP MTHFD2L TMEM208 VPS26A PARP10 BLOC1S3 GART SUGP1 DNLZ MDGA2 TOP2A NLRX1
DESI1 PREP TSPAN5 CDK2AP2 FAM20B COPS6 ARL6IP1 PSRC1 UBAP2L POLR1H PAK1 CNPY2 VPS51 ING4 CYP51A1 POLL RBL1 TICAM2 MT-ATP6 TADA3 MOB1A PTGES3 NCBP1 NDUFA2 NUP214
ACSS1 NFYC OXCT1 SNRPB CARNMT1 CLN5 SF3A1 PPP1R18 FAM162A SLC25A20 CD300LD SLC35E3 ITGAE SLC35B2 VCP ARSA OTULINL NDUFAF1 GLRX3 KLHL20 SNRPA1 MT-ND4 PGP PHKB RPN2
PPP1R35 R3HDM4 NGLY1 INPP1 ACBD3 PRR33 NUBP2 NDUFB5 NAA38 H2AZ1 RIC8A PPP4C RAD9A MT-CO3 UQCC2 CGAS RNF167 IDS HSP90B1 HELLS MSH2 PIK3C2A ISOC1 PTMA SIMC1
TOMM34 CMTM3 DIABLO MLLT3 YWHAE PARP11 NEDD8 VWA5A RNPEP TXNDC9 TM7SF2 NEU3 GEMIN8 RNF41 IL1RN AP3B1 HIP1R CLEC7A ANAPC11 ST13 AMIGO1 PBXIP1 HEATR3 THOC6 KANTR
NAP1L1 CAMK2N2 GATD1 GNPAT PTGR2 NEK8 SLC9A1 COPG1 DOCK2 EBP GNGT2 ELAVL1 ENSA RSU1 SNX17 TRAPPC1 ZHX2 TRNAU1AP LSM12 ERI1 CRTC1 UGCG ACTL6A NQO2 TCEANC2
TXNDC15 DXO FRRS1 CDK5RAP3 TOMM22 ANKFY1 SKA3 TNFAIP2 DNAJB9 PILRA USP39 PRKDC RDH11 STK16 YARS2 TCP1 FADS6 SEC62 PTCD3 ESCO2 WDR59 MYEF2 CSTF3 PDCL3 LONP2
SDF2 ATR ARF4 TRIM14 NNT RCBTB2 CMPK1 SLC25A22 CLVS1 TMUB1 UAP1 GGCT DEGS2 SNRNP200 UBQLN4 PPM1G KMT5A ELP3 SNU13 ERCC1 CARM1 SLC39A10 ATP5MF SLC22A14 TMEM175
INTS4 COA5 BATF COG6 MUS81 NUDT22 GUCD1 RPIA AASDHPPT SLPI GM2A IFIH1 IRGC DYNC1I2 SUMO2 THUMPD3 SASH3 ENOPH1 APBB1 FAR2 LARS1 FAM50A TLR2 POP1 COPA
MEN1 HEATR5B SUCLG1 TM9SF3 TAF6 BCORL1 SMIM24 NDUFA7 REM1 TRIM59 RNF122 PRR13 PPIL3 SEC22B S1PR4 SF3B5 TAPBP CHCHD1 SLC25A11 ATP11C BCCIP ARMC9 TTC38 AP4M1 WDR55
RAB5B CIB1 NUDT5 NABP1 FAM156A GMPPA SPCS3 ATP5PD POLRMT PPT1 VCF1 TEP1 CHTF8 OSGEP CRELD2 GMPPB DAXX EIF5A UBA5 FKRP UGGT1 SENP7 PHYH CD300E PRR5L
PCNA KCNC3 DCAF4 TFG IFRD2 WDR11 MT-ND6 ATP5PB ZMYND8 UBE2S ISYNA1 FOXP3 SRRT NTAQ1 LSP1 NANS CACNB4 SLC35A2 RFC2 TMEM80 GCAT RAB11FIP1 BAX SLC26A6 D2HGDH
AFG2B GABARAPL2 SPICE1 SLC4A2 PDE6D CHCHD3 GNL3L CCDC28A METTL8 POMT1 ATOX1 LY9 ATP5F1D SEC24C SRSF1 B3GALNT2 PUS7L SLC16A10 GTF2E1 GHITM TTLL12 WARS1 ATPSCKMT MLX ANKRD27
SELENOT LYRM9 SEH1L GEN1 PNPO MED28 NUDT15 HNRNPH3 NUDT16L1 CD36 RAN NOP10 LYRM2 PSMB2 BIN3 RBMXL1 AP1G2 LENG1 GANAB DNAJB11 HEATR6 MT-ND3 CCNG1 PARD6B PTPN2
NIBAN1 OXSM BTK OCEL1 UTP11 HLTF STN1 ANXA1 YIF1A STARD3 ARL5A CS VASP TNFRSF21 RAB8A ADD1 LMTK2 GEMIN7 TBC1D31 STXBP4 SLC4A11 NR2C1 GOLGA7 PCBP1 TAPBPL
SUPV3L1 HOMER1 CTR9 PRAMEF8 SLC25A25 GAMT PREX1 DAAM1 TRIM21 MAPKAPK3 MITD1 FADS2 IL12RB2 PSMA1 CTU1 ASB18 CLCN4 PTTG1 TMED1 RRAS HSF1 TXNDC12 GPR171 SLX1B SDF2L1
SC5D IFI44 IPO9 TWF2 ERGIC2 TFRC KDM5C MRPL15 SNRPA AGRN CBX5 PDZD11 WDR36 SLC52A2 UBE2D1 SLC66A2 MYL12B EEF1E1 S100A13 XRCC6 COG8 SUDS3 UBE2L6 UBE2L3 SACM1L
CENPP ACVRL1 GSKIP PELP1 PSME1 SUMO1 DSE TMTC4 GABARAP IFT81 RAD51C CBX3 RUBCN MGST1 PSAP MIEN1 LDAH ECI1 MAGT1 TPPP3 NIPSNAP3B TRAPPC2 TRIM13 MRPL32 GSPT1
TMEM94 POGLUT1 ATP13A1 PICK1 SMARCB1 ZMAT2 MON1B ORMDL2 SMIM11 FOCAD TMEM260 PPIL2 ALAD SMDT1 SMIM13 G3BP2 ACADSB TMEM258 EPHA4 POC1A GBP2 ELMO3 SEC11A ALDH3B1 ANAPC10
TMUB2 ELOB SET THEMIS2 PACSIN1 STK39 ARMC1 PCBD2 MAFF PRPSAP2 HSPBP1 TMEM33 CXCL9 B4GALT5 TIPRL NAA40 CHORDC1 JOSD2 DGKG INTS3 AARS2 GPN1 SERINC4 SLC7A7 PITPNM1
AP3M1 TTPAL NUDT1 MYADM MMAA PEPD METTL3 NOP56 NKIRAS2 TMCC3 PFN1 ERO1A APPL1 TSLIG1 IDE POGK KIFBP PIP4K2B CLPTM1 TAP2 PLOD3 PFAS COX6A1 UBL5 MRPL47
TMEM143 SRPRA SPG11 YIPF3 WDR1 MRPL36 SWI5 EBNA1BP2 RFESD PLEKHA2 AIFM1 NVL KCNE3 TMEM67 VARS2 UQCRC1 ZFHX2 SLC25A5 SPPL2A APH1B RPA2 TRAPPC12 RRP36 LSR AGPAT4
SERPINB9 ARSK AVEN COXFA4 FCRLA PCTP HPS1 LARP7 INVS CDC42EP3 RNASE6 METTL4 CAT ZSCAN20 TAF6L DCPH1 SIRT4 CPOX P4HA1 ATIC SESN3 WDTC1 MTHFSD GID8 INTS1
GNPDA1 NDRG3 TARS1 BICDL1 SARNP NRDC NRG3 VPS45 ACAP1 OCIAD1 SKP1 MRPS33 ANP32E FGR AP2B1 RITA1 PSME2 STARD5 VTI1B SLC27A4 ABI3 STAT1 PRPF6 RAB10 PGAP2
CLN3 LMAN1 NUDT2 SMYD5 DNAJB2 PUM3 RNASEH2C GALE FAM219B SUN2 GPR15 IFI30 YME1L1 PDK3 CRIPT DTX3L HEXA TPGS2 APOBR ARHGEF6 ACTB TSPAN14 TOMM40L NDUFC1 CEPT1
LRP10 VAMP4 CTNNA3 CFL1 PRAF2 COMMD4 RECQL5 DPP9 SLC35B4 SULF2 DKC1 FAM151A IMPDH2 ATP5F1E DNAJA3 TRIP4 VAMP5 SHISA5 IDH3G DCUN1D2 CHID1 CASD1 DDX11 NAAA MKKS
ENOX2 TMSB10 THTPA HSPA13 SYP NUP205 HAUS8 DET1 TDP1 CCT5 ATP2C1 DECR1 BCL2L12 NOL9 DNAJC3 PGAP1 TXNL1 LEKR1 TIMMDC1 SDHA CKS2 ADGRG3 B3GAT3 UBA3 FANCI
BTD MAPK1 GTF3C5 MRPL34 PYGB NONO CRIM1 ELP2 NKAP WDR89 HEMK1 OSBPL3 SAYSD1 MRPL18 EMC10 GSTM1 DPH6 DOCK8 SCARB1 PLEKHH1 EVL MPP1 RPLP1 CTNNA1 TBKBP1
TMEM109 SHC1 RNF121 HERC6 USP28 PLXNB3 PKN3 COX7C CCDC91 GALM CDC50A METTL5 RAP1GDS1 CLPB RWDD2B TRMT61B TGS1 TMEM230 LMAN2 HSD17B10 PPIF MOB3A NCBP2 MAP2K2 WDR18
PPP1R10 TMSB4X CYB5R1 RALA MOB3B AHSA1 TMEM107 EPRS1 RAB8B PDCD2 YWHAH PIK3CG UBXN2B GNB1L FUT7 CAPZA1 ABCA3 JAZF1 ERP44 G2E3 NAV1 DDX17 GBF1 ARMC6 ILF2
ACAT1 RAB1A MBNL3 TAF12 TMA7 STBD1 NKRF CD320 ACTR10 HSPA8 SELPLG TOR3A SPAST TAF10 CNPY4 RAVER1 PRKCH CD74 KNTC1 CNTROB PTCD2 TXNL4A IBA57 SLC25A43 KLF16
RMI2 ZNF260 RAB11FIP4 SAMD9L GADL1 COPG2 TMEM50B CREBZF TSPAN31 DYNC1LI2 POFUT1 DEXI ZXDB RPA3 ADPRH SFXN2 ACSL5 SCFD1 HNRNPA2B1 SALL2 PCGF6 RRN3 PYGO2 AFG1L ANAPC1
TMEM68 MRPS27 MCM5 CHEK1 CKLF PSMA4 CYCS DIAPH1 HIKESHI TNIP1 EEF1G PRPF8 THYN1 KPNA2 TIMM13 H4C9 RINL BRAT1 ALDH1B1 HNRNPAB CAD MEIS1 AP5Z1 PRCP NOD1
TOMM5 AGTPBP1 TSLIG3A RPS6KA1 SPCS2 TSPYL3 SNRPD1 SLC35A1 LCP2 NDUFA3 COPS4 DCPS DDT MRPS17 SETD7 RASSF3 ARHGAP6 TMEM263 EZH2 BOLA1 FKBP2 BATF2 MRPS15 AGAP2 SACK1D
COA4 ORAI3 CUL2 STUB1 ARV1 CAP1 TIMELESS ATF5 NPRL2 UNC45A TRMT1L HDHD2 DIPK1A LANCL2 INTS7 PAK2 HCLS1 PLXND1 ANTKMT PDCD1LG2 RPS6KA3 CARNS1 RHOA CCDC97 ELOVL6
PIGQ TIPE2 RNF141 GPD2 COG1 ABITRAM AKIRIN2 MCTS1 LDLR CTIF H2AZ2 CARS1 LMF1 FBH1 VPS72 CAPZB THOC5 SKIC3 IMPA2 SYVN1 SYNRG MTO1 HNRNPC CYB5R5 IARS1
ACE CDC123 POLR2L APEH GTF3C3 DPYSL2 CENPL KAT2A AP5B1 MPEG1 H1-3 UBE2N TNFAIP8 GSTP1 ATAT1 PDRG1 NDUFB2 MYL6 HEPACAM2 AGPAT1 VPS35 DLG2 IKBKG STOM DERL1
FDXR DGUOK B3GALT4 MRPL39 PYURF TSLIG3B MRPL10 ACKR4 ABHD17A TMED5 KSR2 ALDH1A2 DENND4B IFT20 CISD2 CCDC112 CIITA OTOF PIGB DZIP3 HCK RRM2B PATL2 TIMCC SNAP23
DDX41 PPP3R1 EPS15L1 COQ8B NUDT7 FAM120B RNASEH2A FER1L5 ACP6 TMEM126B SOAT1 PRMT7 SNHG14 PARP9 PIGU ATP6V0B WDFY4 RNF187 BOP1 GALNT10 MRPS35 B4GALT4 SLC18A1 LAPTM5 DOCK1
BABAM2 RUFY1 SSNA1 KIF26A TOP1 TNFSF10 MPC2 TRIM45 ASB13 MYO1G KIF23 RNGTT METTL15 APBB1IP SMARCAL1 TMEM69 CALM1 TYROBP ADCY4 COPZ1 CFAP126 PSD4 RARRES2 SCLY TMEM184B
CHCHD5 DUSP5 THNSL1 CDK4 C2CD3 NTAN1 IL16 APIP CDIPT SMS SAMD11 DUSP18 TMEM160 EIF3L CANX AACS SLC39A6 PHYKPL GLE1 MSN OGDH TARS2 TMX3 ABCA2 PPP1R11
OVCA2 WRN LSM10 CREB3 EEIG1 ZRANB2 BARD1 TRAF5 OMA1 PI4KA TGFB1 TECR CTSO TRIM5 NUP155 ABHD8 MPST LZTR1 UQCRC2 MVP TAF9B GPRASP1 TFB1M MED21 TUBD1
NDUFS7 PNP COPS9 NUP133 LCMT2 TRMT10B PJA2 LAMTOR5 SEC31A CPNE3 ACOT1 ZFAND6 LTA4H PDCD6IP UBA6 NDUFS2 PPP2R5B CCNDBP1 PJA1 RIGI RP2 BABAM1 NR1I3 OSTF1 LIG3
SLBP STK10 CD48 LRRC41 BUB3 INSIG1 RAC1 PPFIBP2 FAM169A PCSK7 CSTF2 NOC2L SPEF1 CMTR1 AGPS RPE SEC13 CERS5 PCYT2 MCM2 PSMD5 CSE1L COX7B SKIC2 POLR1B
MATR3 GSAP B2M CASTOR1 AQR CCDC171 CCT8 TXN2 NUP35 SAR1B PRIMPOL SMARCA5 ADCK2 SCP2 RAE1 FAAP100 NUP188 PYCR2 PSMB8 RAD21 CUTA HPCAL1 RANGRF FANCG MSMO1
MRPS14 FAM220A MPND HEATR5A HMGCR STT3A GGCX SRPRB ATAD1 ELP5 HNRNPM TMEM205 PTGIR GTF2H4 PSME3IP1 TYW1 SQOR CBX1 MAT2A ERAP1 DNAJA4 PYCR3 SHPRH MOGS CDKL5
ANP32B PMPCB RPS27L DAPK3 SMPDL3B ENPP4 TRAPPC13 INTS11 PLEKHF2 ATP5F1A PIGH SENP8 PRKD2 PRDX1 PDP2 ALDH9A1 G0S2 ARMCX3 ZFYVE21 SQLE DYNLL1 XPR1 HIBCH XPO5 BAG6
PAPSS1 MT-TQ PPME1 COPB1 LRRC61 UROD L1CAM ZMAT5 CTDNEP1 TMEM229B SEMA4A ATP5MK NCKAP1L RPAP1 FLII GOLPH3L HSPD1 IKZF2 ENPP5 RCC1 RAD54L MAZ ATP5PF SMARCC2 MTPN
CPSF2 RSPRY1 SCIMP PPP1CA SDCBP VPS16 TMEM39B TTI1 MSH6 MTCH1 HSP90AA1 SUSD6 TMCO1 SEC23A TKT PTRH2 CRLS1 AAMP UBQLN1 NUP210 RASAL3 EFNB1 UMPS TUFM NOL11
EIF2B5 CHMP2A CTC1 NUP43 PFKFB4 CFAP74 WDR82 TMEM170A NOL8 SAR1A FLAD1 TALDO1 EEF1D CNPY3 CSNK2B PIN4 TYK2 ATG4C IFT22 PRDX2 PDE10A KCTD21 ACOT11 SMYD1 TYSND1
RAD23A PARP4 CCT4 SLC35H1 COX20 DARS2 ESYT1 UROS CALCRL DMAC2 ABCE1 ATF6B NDUFS4 CDC6 EEF1AKMT1 HACD4 PENK MT-TE TOR1B KBTBD8 CELF4 MRPS16 TARDBP RMI1 MCM7
MT-TW MRRF GNG5 FADD LITAF PGM3 ZNHIT1 RER1 YDJC C1GALT1 SNAP47 NOA1 RALB CIAO1 GFPT1 MDH2 UBE4A MLEC EIF4G2 ZPR1 TRAPPC4 PKD2L2 NFAM1 DAD1 PCYOX1L
IPO11 RACGAP1 HSPA5 SIRAL1 PRKRA SAE1 POMGNT1 BLMH UBC SP9 CASP8 TBC1D8B ALG2 ABCF3 CLEC9A UHRF2 ARPC4 CSDE1 ASL ATP5ME RMRP EML3 XKR8 RPN1 TLR8
METTL16 U2AF2 MPLKIP CALM3 ALYREF GTF3C6 PLXDC1 KGD4 CETN3 ALG6 TRMT10A GATB CEBPG RAB11B MED12 SLC15A4 CCDC107 DARS1 BET1 TMEM59 WDR48 PET100 PCMTD2 LCP1 CHM
CDC37 BORCS8 HPS4 GANC OST4 ZMAT1 NXT1 GFOD1 GTF2I YWHAB WDR45 TAGLN2 TBL2 ALG9 GK IFI35 PFDN2 ZNRD2 ADAM17 LZIC CCNC ZCWPW1 CLTA MT-ND5 FBXW4
EIPR1 BCS1L INTS2 CAMK4 DDX24 DCK SSRP1 PLRG1 POLE2 UBR1 ACTR2 POLD1 LRPPRC PDIA4 IZUMO4 XBP1 DAP3 NCOA5 NEDD9 PPID RUVBL2 ICAM1 AMD1 BCO2 MPI
PSENEN SCYL1 COPS7B MTREX CHMP5 SERBP1 RPPH1 NAA35 CABP7 AVPR2 SLC16A7 LMAN2L DNM3 KDM5D PRDX3 FKBP4 GMCL1 EDF1 FAM111A SNRPD3 GNAS HSD17B11 RAD1 RHOH AQP9
LSM6 MAP4K1 METTL21A BANF1 MT-TA GNAI2 EIF2S1 SF3B3 NUTF2 THADA HSPH1 TVP23B SDHAF4 ZW10 RBM43 MYPOP RNF24 HYOU1 COA6 HPF1 SLC71A2 FBXO3 ALDH18A1 NMRAL1 YIPF2
MT-ND2 RTN4IP1 RASSF4 MIB2 CCDC88B ZDHHC5 MRPS25 CAPZA2 TRMT112 PCCA LRRC1 HSP90AB1 NIPAL3 SASS6 EML6 DHX37 AKT2 FAM131A LEPROTL1 G3BP1 PHF6 NICN1 COA3 ALG8 KDELR1
MRPL49 MRPL24 CAPRIN2 TNFRSF18 COX7A2 PBK SFTPA1 NAE1 PML PIGX TRMT11 CEP41 KPNB1 HAX1 CLIC1 SLC24A5 PPP6C SERF2 MYG1 SPR CENPT COX19 MSL3 RPGRIP1L CAPRIN1
OGFOD1 CYBB RBM45 NBAS MED17 CALR TMX2 ANGPTL6 UPP2 CACNB2 DIS3L NAGPA CASP1 CISH GPT ANK3 ILK IL27RA AIP COPB2 TREML4 MANF RNF13 TMED7 PIH1D1
NEK1 RAB2B SLC46A3 CLDN1 PPIP5K2 UBE2T PRDM1 CFDP1 MYL12A WDR83OS MRPL45 TSEN34 CSNK2A1 ACLY PRPS2 FXYD5 IL4I1 ZDHHC9 EIF4A3 STIP1 POLA1 STARD4 PHKA2 LEO1 MIMS1
MOV10 POLR2A POMP RANBP1 ALS2 RNF5 MRPS21 B3GALT6 PSMB9 PEF1 CORO1B CCNE2 NASP ACOT9 RBMX TNS4 ME2 SCML4 MAN1B1 ZC3HAV1L TM9SF4 ASB3
